FIRRM (Homo sapiens): relations recorded in MSigDB transcription factor motif sets

FIRRM has its expression controlled by FOXA1; FOXF2; FOXO4; SRY.